AMP kinase activity
Candida parapsilosis CDC317, Gene Ontology annotations

Catalysis of the reaction: ATP + AMP = 2 ADP.

Identifier: GO:0004017
Synonyms: adenylate kinase activity
Parent terms: is a nucleoside monophosphate kinase activity
Aspect: molecular function
Evidence codes: IEA electronic annotation

Genes annotated directly (1):
- CPAR2_300080 (adenylate kinase): enables, IEA
